GO term: myeloid dendritic cell activation involved in immune response
Species: Homo sapiens
Database: Gene Ontology annotations
Description: The change in morphology and behavior of a myeloid dendritic cell resulting from exposure to a cytokine, chemokine, cellular ligand, or soluble factor, leading to the initiation or perpetuation of an immune response.
Identifier: GO:0002277
Parent terms: is a myeloid dendritic cell activation; is a myeloid cell activation involved in immune response
Aspect: biological process
Evidence codes: IDA direct assay; IEA electronic annotation; ISS sequence or structural similarity

Genes annotated directly (3):
- DOCK2 (dedicator of cytokinesis 2): involved in, ISS; IEA
- PYCARD (PYD and CARD domain containing): involved in, ISS; IEA
- SLAMF1 (signaling lymphocytic activation molecule family member 1): involved in, IDA PMID:16317102
